# RHO GTPases Activate NADPH Oxidases

Organism: Rattus norvegicus
Source: Reactome, Enrichment Map gene sets
Note: members projected from human orthologs

Genes (24):
Cyba, Cybb, Mapk1, Mapk11, Mapk14, Mapk3, Ncf1, Ncf2, Ncf4, Nox1, Nox3, Noxa1, Noxo1, Pik3c3, Pik3r4, Pin1, Prkca, Prkcb, Prkcd, Prkcz, Rac1, Rac2, S100a8, S100a9

Identifier: R-RNO-5668599.1
